# THAP1 (THAP domain containing 1)

Organism: Homo sapiens
Source: ChEA3 tissue library, skin
Content: genes co-expressed with the factor in samples of this tissue

Co-expressed genes (300):
MAT2B TRA2A EIF4E SPAG16 MEAF6 RAB1A IER3IP1 UBE2B ZFAND6 VBP1 NDUFA5 CTD-2290C23.1 PSMD5 SELENOT RPL23 NACA4P ZC2HC1A YTHDF2 C1orf56 TRIT1 CDC37L1 EAF1 CNTD1 GABARAPL2 CTD-2287O16.1
HNRNPH1 TFAP2C COIL CCDC152 NACA3P CH507-9B2.9 TMX1 ZNF677 SUMO1 PPP1R2 RP1-278E11.3 ATF1 CHMP5 PCMTD1 FAM204A SRGAP2C OBI1 TSPAN13 TMEM14A CDC42SE2 NPTN AC005251.3 RAMAC RP11-569G9.7 MBIP
FBXO3 PPP6C CLDND1 GHITM TRAPPC6B MMD RFFL CAPZA2 NPY1R CLDN16 GIPC2 PHYHIPL RAB6A MYLK4 RAB14 CLDN8 H3-3B PREPL SPCS1 STXBP3 CD9 USP6 CA13 ANKRD46 VPS26A
UBE2N PRRC1 SEC23A ZNF548 RALA OARD1 ZNF273 OTUD1 SUMO2 HMGN3 POLR2M RAB21 ZBTB18 EEF1AKMT2 NAP1L2 RP11-35D5.4 PDCD4 RWDD4 ZFAND1 MRFAP1L1 RAB18 IKZF5 TMBIM4 TUSC1 MTHFD2L
RIOX2 C11orf71 ANKRD42 UBE2E2 YTHDC1 SMNDC1 WDSUB1 PRIMPOL SIAH1 FAM153A SEH1L MAP4K5 ZMPSTE24 ID4 RAB33B FAM153B TMEM126B TOB1 GLCCI1 TMED2 THAP5 MKRN1 BCAP29 LRRC1 PPP4R3A
PPIL3 TMPRSS11GP GLTP PANK1 PEX11B BTC SRP9 SHLD2P1 TMEM128 C1orf52 RMI1 RAB3D NEIL2 CARNMT1 RHNO1 MOB1B TNFRSF13C ACADL LRRC75A CCL15-CCL14 TMEM9B CLPX GATM BORCS7 NADK2
MYB XK C1orf210 C2orf69 CLINT1 ZCCHC10 ARHGEF35 C5orf15 TSN CD1A TMX3 SLC22A5 SFR1 SRRM1 ETFBKMT COX16 PCNP RAB28 MTMR11 AC025335.1 RPL36AP43 TTC32 TSNAX RERGL CLCN3
GLB1L3 SMIM13 GCH1 TM2D1 PCMT1 BLOC1S2 CD1E WTAP ZBTB43 UGCG REEP3 IMPACT LMBRD1 NPM1P41 SMIM14 MINDY3 ARL6IP6 TMEM50A SLC22A3 PRKAA1 LSM11 JKAMP CNOT7 TIFA ACOT13
SSR1 LAPTM4A REST FOXQ1 ARLN SRP19 GNG10 KLRA1P TMEM267 LEPR RBMXL1 SRSF2 FBXW7 GJA1 DIPK2A CDX4 DSTN PPP2R5E LDLRAD3 UBE2D1 ZRANB2 AK7 HIPK1 GET1 ZNF550
RLIG1 SLC35B3 ANKRD62P1 NDFIP2 SYPL1 MANSC1 AC002310.17 SEPTIN7 UFM1 STYX RNF149 ABI1 CD164 KLRF2 CMPK1 KRT10-AS1 OR7E28P CSNK1A1 ZFP14 R3HDM2 GRPEL2 ARF6 RAB40B GABPB2 KCTD6
RUNDC3B BRD3OS HECA CCDC43 PLEKHF2 ALG13 LYRM1 AP3S1 GAL3ST4 CISD2 CHPT1 MAGT1 GTF2A1 RAB2A GCA LRIF1 ATP6V1D ARHGAP12 PAQR3 N4BP2L1 AL928654.7 SNIP1 KIF21A MORF4L1 SMAP1
PCDHB4 ANGPTL5 PPP1CB DZANK1 LSM14A RALYL H3-3A YTHDF1 AADACL2 TMEM168 CEP44 DIMT1 PPP1R14C ZNF345 P2RY1 ACBD3 TBL1XR1 SLC15A4 CTBS TOB2 MTATP6P26 RPL12P38 KMT2E FDX1 SH3BP2
